GO term: venous endothelial cell differentiation
Species: Bos taurus
Database: Gene Ontology annotations
Description: The process in which a relatively unspecialized endothelial cell acquires specialized features of a venous endothelial cell, a thin flattened cell that lines the inside surfaces of veins.
Identifier: GO:0060843
Parent terms: is a blood vessel endothelial cell differentiation
Aspect: biological process
Evidence codes: IEA electronic annotation

Genes annotated directly (1):
- NOTCH1 (notch receptor 1): involved in, IEA
